# T cell receptor V(D)J recombination

Organism: Rattus norvegicus
Source: Gene Ontology annotations
Aspect: biological process
Evidence codes: ISO sequence orthology

The process in which T cell receptor V, D, and J, or V and J gene segments, depending on the specific locus, are recombined within a single locus utilizing the conserved heptamer and nonomer recombination signal sequences (RSS).

Genes annotated directly: acts upstream of or within, ISO (5):
Tcf7, Lig4, Prkdc, Bcl11b, Lef1

Identifier: GO:0033153
Synonyms: T cell receptor V(D)J joining; T-cell receptor V(D)J recombination; TCR V(D)J recombination
Parent terms: is a somatic recombination of T cell receptor gene segments; is a V(D)J recombination
